TK10
Homo sapiens, Harmonizome dataset COSMIC Cell Line Gene Mutation Profiles

TK-10 was derived from a specimen of primary RCC obtained following a left radical nephrectomy in a 43-year-old male on August 21, 1980. (BRENDA Tissue and Enzyme Source Ontology, BTO_0004283)

Set type: cell line
Association: gene-cell line associations by mutation of gene in cell line
Measurement: gene mutation by data aggregation

Genes (516):
AADACL4, ABCA1, ABCA13, ABCA8, ABCA9, ABCC3, ABI3, ACACB, ACSM5, ADAM29, ADAM32, ADAMTS10, ADAMTSL2, ADCK5, ADGRG3, ADGRV1, ADNP, AFAP1L1, AFM, AGO4, AKAP9, ALDH9A1, ALG11, ALK, ALPK3,
ANK2, ANKAR, ANKRD24, ANKRD30A, ANKRD30B, ANKRD33, ANKS1B, ANO2, ANXA9, AOC2, APH1A, ARHGAP21, ARHGAP36, ARHGAP40, ARHGAP6, ARHGEF35, ARID4A, ARMCX2, ARV1, ASPH, ASXL3, ATOH1, ATP10D, ATP1A3, ATP8B3,
BCAS1, BCORL1, BMPR1A, BRD10, BSN, BTBD16, C1S, CABLES1, CACNA1E, CALB1, CANX, CBX2, CCDC141, CCDC180, CCDC30, CCKAR, CCNYL3, CCS, CD69, CDC42EP1, CEACAM1, CELF4, CEP350, CERS5, CFHR3,
CHD1L, CHD4, CHML, CHPF, CHRM3, CHRNA7, CILK1, CLCC1, CLDN25, CNGA1, CNGB1, CNGB3, CNOT12, COL25A1, COL2A1, COL5A1, COL7A1, CPN2, CRACD, CREBZF, CSF2RB, CSMD3, CSN1S1, CTNND2, CTTNBP2,
CTU1, CUZD1, CWC22, CYP2A7, CYP4F11, DACT2, DDIT4, DENND4A, DES, DGKG, DHRS11, DHX30, DHX57, DICER1, DIP2C, DIS3L2, DLG2, DLGAP2, DMBT1, DNAH1, DNAH12, DNAH17, DNAH5, DNAJC19, DNHD1,
DOCK10, DRAM2, DSC1, DSC2, DUSP18, EHD2, EIF2AK3, EIF2AK4, EIF4G1, ELOVL2, ENGASE, ENPP7, EOGT, EPDR1, EPHB1, EPHB3, EPN2, ERLEC1, ESPN, ESYT3, EVPL, F11R, F2R, FADS2, FAM149B1,
FAM234B, FAT1, FAT3, FAT4, FBXO34, FBXW10B, FCHSD2, FGGY, FHIP2A, FHOD3, FKBP7, FKBP8, FLNB, FOXA2, FREM3, FRG1BP, FRMD4A, FRMD4B, FRMPD4, FRYL, FSCN2, FUS, FYCO1, FZD1, G3BP2,
GABRB3, GABRE, GALNT8, GBA2, GDF9, GIMAP7, GIT2, GMPPA, GPAA1, GPAT3, GPC6, GPKOW, GPR148, GRHL2, GRIA1, GRIK3, GRIN2A, GUSB, H2AC15, H4C12, HCRTR1, HDAC2, HDC, HELZ, HEMK1,
HERC1, HERPUD1, HIPK4, HIVEP1, HIVEP3, HLA-C, HMCN1, HMGB2, HNRNPC, HOOK3, HOXA10, HOXC5, HSPA14, HSPD1, HSPG2, IDE, IFNAR1, IGHMBP2, IL33R, ILK, INKA2, IRX6, ITGB6, ITGB7, ITPRIPL1,
ITSN2, KAT6A, KCND2, KCNH7, KCNJ11, KCNK12, KCNV1, KIF14, KLF5, KLHDC7B, KLHL38, KLK6, KMO, KMT2C, KNDC1, KNL1, KRT23, KRT77, KRT82, KRT84, KRT9, KRTAP3-3, KRTAP5-2, KRTCAP2, KYAT3,
LAMA5, LEF1, LEPROTL1, LIF, LIG4, LIPE, LMAN2L, LMOD3, LNX2, LRRC53, LRRC7, LRRK2, LUM, LY75, LZTS1, MACF1, MACROD2, MAGEA10, MAP1B, MAP3K2, MAP4K2, MARK1, MASP1, MATN1, MCCC2,
MCM2, MED12L, MEI1, MEIS2, MESD, METAP1D, MFHAS1, MKRN2, MKRN3, MROH2B, MRTFB, MTMR9, MUC17, MUC4, MUC5AC, MUC5B, MYH13, MYH6, MYMK, MYO1G, MYO5B, NAA25, NACA, NALCN, NCOA5,
NDUFB10, NEDD9, NEK4, NET1, NID1, NIPBL, NKX6-2, NME8, NOX4, NPC1, NPIPB15, NPSR1, NPY4R, NR3C1, NRDC, NRF1, NSG1, NT5C3B, NUP133, OR10K2, OR2L2, OR4M2, OR52N5, OR56A3, OR5H1,
ORAI3, ORMDL2, PABPC1, PAPPA, PASD1, PCBP4, PCDH11X, PCYOX1, PDCD1LG2, PDE4DIP, PGAP6, PGD, PHACTR2, PHC1P1, PHLPP2, PIGU, PIGW, PIK3CA, PIK3R2, PIKFYVE, PIP5K1B, PITRM1, PKHD1L1, PLA2G3, PLCL1,
PLD5, PLEKHA1, PLIN4, PLPPR4, PLXDC2, POLI, POR, POTEF, PRDM2, PREP, PRKDC, PRKG1, PRLR, PRPF40A, PRPF40B, PRR14, PSAPL1, PSD, PSG3, PSMD7, PTGDR, PTPRN, PTPRZ1, PXDNL, RAB36,
RAD50, RARS2, RBBP8, RBM47, RD3, RECQL, RECQL4, RETSAT, RFX1, RGMA, RGS9, RHBDL2, RHPN2, RNASE1, RP1L1, RPL10A, RPL8, RPS10, RPS6KL1, RYR1, RYR2, RYR3, SALL3, SAMD9, SBF1,
SCEL, SCN4A, SCN7A, SCRIB, SCUBE2, SDK1, SDR42E2, SEMA6A, SEMA6C, SEPTIN12, SEPTIN8, SEPTIN9, SETBP1, SFTA3, SGCZ, SH2D5, SHLD2, SLC10A7, SLC14A2, SLC2A14, SLC2A4RG, SLC30A10, SLC35H1, SLC4A8, SLC52A3,
SLC6A14, SLC9A3, SLIT1, SMG6, SNAP91, SNRNP200, SON, SP1, SPATA18, SPG21, SPNS1, SPTB, SPTBN4, SRCIN1, SRRM2, SRRM4, SRRT, ST18, ST8SIA6, STK40, STOX1, STS, SYNDIG1, SYTL2, TAF3,
TANC1, TBC1D31, TBX3, TENM1, TFDP3, TG, TGS1, THEMIS, THSD7A, THTPA, TIAM1, TINF2, TLR2, TMCC1, TMPRSS2, TNK2, TNN, TNR, TNRC6C, TP53, TRAFD1, TRAPPC9, TRHDE, TRIM17, TRIM68,
TRMT9B, TRPV6, TTC32, TTN, UBE2S, UBN1, UBR5, UBXN7, UNC13B, UNC13C, UNC5C, URGCP, USP6NL, UTRN, VCX2, VGLL3, VPS13B, VWDE, WASHC5, WDR46, WDR82, WFDC1, WIPI1, WNT8B, XIAP,
ZBTB20, ZC3HAV1L, ZFHX4, ZFR2, ZNF148, ZNF160, ZNF208, ZNF26, ZNF292, ZNF429, ZNF44, ZNF493, ZNF528, ZNF568, ZNF616, ZNF770
